# dimeric

Organism: Homo sapiens
Source: Harmonizome dataset GeneRIF Biological Term Annotations
Set type: biological term
Association: gene-biological term associations from literature-supported statements describing functions of genes
Measurement: association by literature curation

Genes (196):
A2M, ACP3, ACP5, ADIPOQ, ADRA1B, AKAP5, AMD1, ANPEP, APH1B, APOA1, APOA2, APOH, APP, ASB2, B2M, BIRC7, BST2, C3, CA6, CALCOCO2, CANT1, CASP2, CBLL1, CCL14, CCL2,
CCL4, CCNT1, CCR2, CCR5, CCS, CD209, CD247, CD28, CD4, CD83, CD86, CDC34, CDK2AP1, CEP55, CGA, CGB3, CHRM3, CLCN1, CLIC1, CRYAB, CRYBA1, CRYBB1, CSF1, CST3, CSTA,
CTNS, CUL1, CUL3, CXCL12, CXCL8, CXCR4, DDR1, DGAT1, DHDH, DIABLO, DIO2, DMBT1, DMPK, DNM1, ENG, ENOX2, EPHA1, EPHA2, ERBB2, EXOG, F11, F12, F7, F9, FCGR2A,
FCGR2B, FHOD1, FKBP14, FZD8, GADD45B, GAK, GDAP1, GFER, GHR, GP1BA, GRIA2, GRM2, GSTA1, GSTP1, HEXIM1, HMGCL, HNF1A, HP, HTR2C, ICAM1, IGK, IGL, IL2RA, IL2RB, IL5,
IL5RA, INHA, INHBB, ISCA1, ISCA2, ITGAL, KAT2B, KCNE1, KCNQ1, KDR, KIF11, KIT, KLRG1, KPNA1, LGALS1, LGALS9, LPL, MAOA, MAOB, MAP2K7, MC1R, MECR, MGAT2, MIR140, MPO,
MTSS1, MYH6, MYO18A, NCSTN, NFASC, NFKB2, NOTCH1, NT5E, OPTN, OXTR, P4HB, PARK7, PARP1, PDCD6IP, PF4, PIGR, PKM, PLAT, POU1F1, PRKDC, PRNP, PSAP, PSEN1, PSEN2, RAB25,
RBPJ, RLN2, RNASE1, ROCK1, S100A12, S100A4, S100B, SFN, SFTPB, SIAH1, SLC10A1, SLC26A5, SLC4A1, SLC5A5, SNCA, SOD1, SOD2, SOX5, SOX6, SOX9, SRC, STAT1, STAT2, STING1, STIP1,
TBP, TERC, TFF1, TFF3, TLR3, TNFRSF11B, TREX1, TRPM1, TTR, UBC, UBE2D1, UBE2D2, UCHL1, UPP1, UXS1, VEGFA, VWF, WARS1, XIAP, XRCC5, XRCC6
